Pelecanus crispus: curated Gene Ontology annotations
Source: UniProt-GOA
Evidence codes: ISS sequence or structural similarity

DNA binding, bending (molecular function, GO:0008301)
- N334_07911 (High mobility group protein B3): enables, ISS

G protein-coupled receptor activity (molecular function, GO:0004930)
- N334_06814 (G-protein coupled receptors family 1 profile domain-containing protein): enables, ISS

RNA polymerase II cis-regulatory region sequence-specific DNA binding (molecular function, GO:0000978)
- N334_05891 (Nuclear respiratory factor 1 NLS/DNA-binding dimerisation domain-containing protein): enables, ISS

all-trans-retinyl-ester hydrolase, 11-cis retinol forming activity (molecular function, GO:0052885)
- N334_09216 (Retinoid isomerohydrolase): enables, ISS

alpha-actinin binding (molecular function, GO:0051393)
- N334_06188 (Alpha-actinin-1): enables, ISS

calcium ion binding (molecular function, GO:0005509)
- N334_02921 (Troponin C, slow skeletal and cardiac muscles): enables, ISS

carbon monoxide binding (molecular function, GO:0070025)
- N334_03677 (Myoglobin): enables, ISS

cardiolipin binding (molecular function, GO:1901612)
- N334_09216: enables, ISS

four-way junction DNA binding (molecular function, GO:0000400)
- N334_07911: enables, ISS

oxygen binding (molecular function, GO:0019825)
- N334_03677: enables, ISS

peptide hormone binding (molecular function, GO:0017046)
- N334_06814: enables, ISS

phosphatidylcholine binding (molecular function, GO:0031210)
- N334_09216: enables, ISS

phosphatidylserine binding (molecular function, GO:0001786)
- N334_09216: enables, ISS

protein homodimerization activity (molecular function, GO:0042803)
- N334_05891: enables, ISS
- N334_06188: enables, ISS

transmembrane signaling receptor activity (molecular function, GO:0004888)
- N334_06814: enables, ISS

vinculin binding (molecular function, GO:0017166)
- N334_10631 (Paxillin): enables, ISS
- N334_06188: enables, ISS

bicellular tight junction (cellular component, GO:0005923)
- N334_06188: located in, ISS

cell leading edge (cellular component, GO:0031252)
- N334_07865 (Cysteine and glycine-rich protein 1): located in, ISS
- N334_06188: located in, ISS

cytoplasm (cellular component, GO:0005737)
- N334_03677: located in, ISS (part of pigmented layer of retina; part of outer plexiform layer of retina; part of retinal ganglion cell; part of camera-type eye photoreceptor cell)
- N334_13061 (Aquaporin-5): located in, ISS (part of crypt of Lieberkuhn of jejunum)
- N334_07865: located in, ISS

dense body (cellular component, GO:0097433)
- N334_06188: located in, ISS

extracellular region (cellular component, GO:0005576)
- N334_02357 (Prolactin): located in, ISS
- N334_14352 (Growth/differentiation factor 8): located in, ISS
- N334_04212 (Thyroglobulin type-1 domain-containing protein): located in, ISS
- N334_08033 (Ribosome receptor lysine/proline rich domain-containing protein): located in, ISS

focal adhesion (cellular component, GO:0005925)
- N334_07865: located in, ISS
- N334_10631: located in, ISS
- N334_06188: located in, ISS

inner dense plaque of desmosome (cellular component, GO:0090637)
- N334_06188: located in, ISS

lamellipodium (cellular component, GO:0030027)
- N334_06188: located in, ISS

lateral plasma membrane (cellular component, GO:0016328)
- N334_06188: located in, ISS

membrane (cellular component, GO:0016020)
- N334_09216: located in, ISS

nucleus (cellular component, GO:0005634)
- N334_09668 (Prospero domain-containing protein): located in, ISS
- N334_05891: located in, ISS

outer dense plaque of desmosome (cellular component, GO:0090636)
- N334_06188: located in, ISS

perinuclear region of cytoplasm (cellular component, GO:0048471)
- N334_08033: located in, ISS

plasma membrane (cellular component, GO:0005886)
- N334_13226 (Protein kinase C alpha type): located in, ISS
- N334_06814: located in, ISS
- N334_10631: located in, ISS

sarcolemma (cellular component, GO:0042383)
- N334_06188: located in, ISS

secretory granule (cellular component, GO:0030141)
- N334_08033: located in, ISS

smooth muscle dense body (cellular component, GO:0030486)
- N334_06188: located in, ISS

stress fiber (cellular component, GO:0001725)
- N334_07865: located in, ISS
- N334_10631: located in, ISS
- N334_06188: located in, ISS

terminal web (cellular component, GO:1990357)
- N334_06188: located in, ISS

zonula adherens (cellular component, GO:0005915)
- N334_06188: located in, ISS

DNA geometric change (biological process, GO:0032392)
- N334_07911: involved in, ISS

absorption of visible light (biological process, GO:0016038)
- N334_07170 (Rhodopsin): involved in, ISS

calcium-mediated signaling (biological process, GO:0019722)
- N334_06814: involved in, ISS

chondrocyte development (biological process, GO:0002063)
- N334_05681 (receptor protein serine/threonine kinase): involved in, ISS

endochondral bone morphogenesis (biological process, GO:0060350)
- N334_05681: involved in, ISS
- N334_05271 (Bone morphogenetic protein receptor type-2): involved in, ISS

epithelial to mesenchymal transition involved in endocardial cushion formation (biological process, GO:0003198)
- N334_08033: involved in, ISS

light absorption (biological process, GO:0016037)
- N334_07170: involved in, ISS

muscle cell proliferation (biological process, GO:0033002)
- N334_14352: involved in, ISS

negative regulation of appetite (biological process, GO:0032099)
- N334_04216 (Glucagon / GIP / secretin / VIP family domain-containing protein): involved in, ISS

negative regulation of chondrocyte proliferation (biological process, GO:1902731)
- N334_05681: involved in, ISS

negative regulation of myoblast proliferation (biological process, GO:2000818)
- N334_14352: involved in, ISS

negative regulation of satellite cell differentiation (biological process, GO:1902725)
- N334_14352: involved in, ISS

negative regulation of skeletal muscle satellite cell proliferation (biological process, GO:1902723)
- N334_14352: involved in, ISS

positive regulation of cartilage development (biological process, GO:0061036)
- N334_05681: involved in, ISS
- N334_05271: involved in, ISS

protein sumoylation (biological process, GO:0016925)
- N334_07491 (Small ubiquitin-related modifier): involved in, ISS

proteoglycan biosynthetic process (biological process, GO:0030166)
- N334_05681: involved in, ISS
- N334_05271: involved in, ISS

response to cold (biological process, GO:0009409)
- N334_11610 (Heat shock 70 kDa protein): involved in, ISS

response to heat (biological process, GO:0009408)
- N334_11610: involved in, ISS

sarcomere organization (biological process, GO:0045214)
- N334_06188: involved in, ISS (occurs in skeletal muscle myoblast)

skeletal muscle fiber development (biological process, GO:0048741)
- N334_06188: involved in, ISS (occurs in skeletal muscle myoblast)
